Organism: Mus musculus
Source: Gene Ontology annotations
Aspect: biological process
Evidence codes: IBA biological aspect of ancestor; IMP mutant phenotype

Genes annotated directly (3):
- Cfap20 (cilia and flagella associated protein 20): involved in, IBA
- Spem1 (spermatid maturation 1): acts upstream of or within, IMP (occurs in spermatid; occurs in testis) PMID:17426145 | involved in, IBA
- Spem3 (SPEM family member 3): involved in, IBA

GO term: sperm individualization
The resolution of the male germline syncytium or cyst into individual gametes by packaging each spermatid into its own plasma membrane.
Identifier: GO:0007291
Parent terms: is a developmental process involved in reproduction; is a cellularization; part of spermatid development
